Gene list: CBLN3
Species: Homo sapiens
Database: Harmonizome dataset Pathway Commons Protein-Protein Interactions
Description: cerebellin 3 precursor. Members of the precerebellin family, such as CBLN3, contain a cerebellin motif (see CBLN1; MIM 600432) and a C-terminal C1q signature domain (see MIM 120550) that mediates trimeric assembly of atypical collagen complexes. However, precerebellins do not contain a collagen motif, suggesting that they are not conventional components of the extracellular matrix (Pang et al., 2000 [PubMed 10964938]).[supplied by OMIM, Aug 2009] (NCBI Entrez Gene Database, 643866)
Link: http://www.ncbi.nlm.nih.gov/gene/643866
Set type: interacting protein
Association: protein-protein associations from low-throughput or high-throughput protein-protein interaction data
Measurement: association by data aggregation

Genes (3):
CBLN4, CBLN1, CBLN2
